Organism: Sus scrofa
Source: miEAA, miRBase Seed family mature

microRNAs (1):
ssc-miR-10383

microRNA set: GGUGCCU
